Bell-shaped thorax
Homo sapiens, Enrichr library DisGeNET

Set type: genes associated with a disease
Resource: https://www.disgenet.org

Genes (18):
BMPER, CANT1, CEP120, COL11A1, COL11A2, DDR2, DDRGK1, DYNC2I2, FGFR2, FGFR3, IFT172, INPPL1, PAM16, PEX1, SNRPB, TBX15, UBE3B, XYLT1
